Organism: Mus musculus
Source: miEAA, GO Annotations indirect mature

microRNAs (9):
mmu-miR-425-5p mmu-miR-9-5p mmu-miR-344b-3p mmu-miR-5098 mmu-miR-1194 mmu-miR-15a-5p mmu-miR-706 mmu-miR-494-3p mmu-miR-539-5p

microRNA set: cytoskeleton-nuclear membrane anchor activity (GO:0140444)
